Organism: Homo sapiens
Source: Harmonizome dataset GeneRIF Biological Term Annotations
Set type: biological term
Association: gene-biological term associations from literature-supported statements describing functions of genes
Measurement: association by literature curation

Genes (13):
ABO, DEFB1, MT-ND5, BPIFB1, PLG, NOD1, TSLP, TLR5, ADAM17, IL1B, CAMP, CXCL8, NFKB1

Set: cholerae
